# hsa-miR-4654

Organism: Homo sapiens
Source: Harmonizome dataset TargetScan Predicted Nonconserved microRNA Targets
Set type: microRNA
Association: target gene-microRNA associations predicted using nonconserved miRNA seed sequences
Measurement: association by computational motif search

Genes (390):
PCMTD1, COL19A1, WSCD2, USP48, ROR2, FZD1, NRP1, NXPE1, ZC3H13, ITGB1, CTNNA1, HDAC8, KLHL4, DLG1, HSF2BP, MUC7, ACAN, POU5F1, ZNF266, LVRN, BRAT1, POU5F1B, GFOD1, ANKRD39, MARCHF7,
FLOT2, ZNF780B, ANKRD49, TNFSF12, SCML4, SLC28A1, PARPBP, CNTFR, RCN1, FOSL1, CELA3B, ODAPH, CELA3A, PPEF1, RILPL1, CPZ, FBXO36, OSER1, ALDH1A3, MED15, RTL8B, SLC1A3, DDIT3, LOC200726, MIR646HG,
TMLHE, HCP5, NEUROD2, ACACA, TNFAIP8L2-SCNM1, OSBP2, TTC22, EEF2K, TLN2, CYP8B1, RBFA, KRTAP5-11, F13A1, GPR4, NOTCH2, AP5S1, KRT10-AS1, RPL28, H6PD, SCNM1, BKGD, GALNT14, RUNX2, KRI1, PRPS1,
PPHLN1, SLC39A4, VWA2, RAB5A, RNF123, AOX1, CPSF7, SMIM7, GALNT10, FBXO34, EIF2AK1, CASKIN2, QKI, GFPT2, MMP25, SERPINA6, EGFLAM, GPHRB, ABCC8, ACKR2, ANAPC7, MGMT, AFF2, EPHB4, LY6E,
PCYOX1L, KCNJ1, ARHGEF39, BTNL8, ANKRD28, FAM131B, EP400, SUMF1, MRPS16, CSTPP1, TBC1D1, C19orf53, NPC1, AHNAK2, RAB3GAP2, METTL16, KRT71, COL4A6, PLEKHB2, EPHX3, CDKN2B, SGSH, ATG7, SOX13, KLHL14,
LZTFL1, XKR7, MFHAS1, DPP10, SVEP1, LCMT1, SLC6A14, ZFAND2A, CD47, OR52K1, RAP1A, FPR3, MCM3, ASH1L, APCDD1L, MRPL11, CCDC144A, SF3B6, B4GALT6, PODN, PDE7B, LEPROT, SUGCT, KRTAP5-8, GEN1,
ZSCAN12, MAPDA, ZNF607, MBP, CEP126, SLC20A2, ZC3H14, CLEC3A, FOSB, PUS7L, TNFAIP6, TMEM132E, NRGN, OR7A5, PLEKHH3, LMF1, EIF3I, VWA5B1, AIDA, S1PR1, TP53TG3B, TP53TG3, LPGAT1, BTN3A2, BTN3A3,
FAM133A, HNF1B, PPP1R15B, RGPD3, OSBPL8, CDC37L1, CCND3, MTSS2, FANK1, STXBP1, AP1G1, CD300LB, LRRC15, ZNF578, LTBP2, ZNF737, TSEN34, FAM185A, RAB18, SH3PXD2A, PLIN3, CA10, SH3BP5, GPM6B, TCHHL1,
PTGDR2, RFTN1, TMEM41B, PNPLA1, CAT, SPRTN, DBT, MS4A2, RDH10, GEMIN2, QSER1, GATC, GALR1, DCAF8, ZNF497, ZBTB24, TRAK1, MR1, SLC25A23, ZNF473, DNAJB5, RBM39, LINC02908, TYMS, PIP4K2B,
LYVE1, ALDH3B2, PLIN1, RIC8B, OSBPL3, TNFSF14, SMC4, IFI44L, PLAT, GRAP, CASQ2, PTK2, IL17RB, DNAH12, SCRN1, GCC2, NKTR, NDUFAF6, CIPC, POMGNT2, CASP14, LINC01205, SLC7A13, PRELP, C5orf63,
SMAP2, UNC80, RHOBTB1, SEPTIN6, CYP4V2, C9, P2RY13, RGPD5, PATE1, KDM4D, MAPK14, GANC, FAM222B, DUXA, ZFAND4, TNS4, VARS1, ZBED11, DHRSX, ZKSCAN8P1, DHX35, ATAD3C, RNF32, PLEKHG7, APOBEC3H,
PELI3, RGPD8, RGPD4, RGPD6, SIGLEC10, GPR158, XKR5, ATP6AP2, HMGCS2, CRY2, PYCARD, PLA2G2F, WDR47, HIP1, ZNF691, LTBP1, PARP14, EMX2, MISP, MACF1, NNAT, POLH, KALRN, GSTM5, PCDH18,
ZNF407, MED8, CYGB, SLC39A14, ZNF606, ERG, PTPN5, IRAK1BP1, PALB2, ADAM30, PPP1R11, TAS2R20, ZNF195, ALOX12, SLC9A2, LRRC10, MMAA, BTNL3, FOXO3, FZD7, FRYL, TSN, TIAM2, GSTM2, NPHP3,
SELPLG, GPNMB, IFITM3, IFITM2, ZBED8L, KPNA3, BOLL, STN1, LMAN2L, SLC19A1, GGA2, CD200, KITLG, NOTCH2NLA, ALOXE3, RPS8, KLHDC3, HBEGF, BTBD19, TMEM221, C3orf38, HAUS6, SHISAL1, EIF2S3, RETREG3,
YIPF3, DMC1, SCRG1, PDE6A, ZNRF2, PXT1, FOXJ2, CDK5, ABT1, CPNE1, AGBL2, TMEM132B, CARINH, HIVEP3, S100A7P3, SLC6A6, DRC4, PDXK, HMGN1, KDM1A, ZBTB11, TTC9, MC2R, LCK, SLC25A4,
STARD7, SLC5A7, PPARD, PRMT3, GSTK1, C6orf136, SS18L1, EPHA1, KLHL20, CFAP91, SYTL5, FLG2, GTF3C2, PMP22, AFAP1L2

Link: http://www.targetscan.org/cgi-bin/targetscan/vert_70/targetscan.cgi?mirg=hsa-miR-4654
